Disease: NEURODEGENERATION, CHILDHOOD-ONSET, WITH CEREBELLAR ATAXIA AND COGNITIVE DECLINE
Species: Homo sapiens
Database: Rat Genome Database disease ontology annotations
Description: This disease is characterized by the onset of progressive gait and truncal ataxia in early childhood. Affected individuals have muscle weakness and atrophy and sensorimotor axonal neuropathy.
Identifier: DOID:9004553
Synonyms: CONDCAC
Parent terms: is a cerebellar ataxia; is a neurodegenerative disease
Evidence codes: IAGP association of genotype and phenotype

Genes annotated directly (1):
- CAPRIN1 (cell cycle associated protein 1): IAGP from OMIM; IAGP from ClinVar PMID:25741868
